mitochondrial degradosome (GO:0045025)
Homo sapiens, miEAA, GO Annotations indirect mature

microRNAs (34):
- hsa-miR-200b-3p
- hsa-miR-652-3p
- hsa-miR-4772-3p
- hsa-miR-4781-3p
- hsa-miR-4726-3p
- hsa-miR-6764-5p
- hsa-miR-7977
- hsa-miR-98-5p
- hsa-miR-6838-3p
- hsa-miR-1915-3p
- hsa-miR-484
- hsa-miR-136-5p
- hsa-miR-31-3p
- hsa-miR-6893-3p
- hsa-miR-6722-5p
- hsa-miR-744-3p
- hsa-miR-6840-3p
- hsa-miR-155-5p
- hsa-miR-6890-3p
- hsa-miR-370-3p
- hsa-miR-6741-3p
- hsa-miR-320a-3p
- hsa-miR-27b-3p
- hsa-miR-4423-5p
- hsa-miR-3135b
- hsa-miR-1304-3p
- hsa-miR-3652
- hsa-miR-4284
- hsa-miR-1307-3p
- hsa-miR-4638-5p
- hsa-miR-3155b
- hsa-miR-3155a
- hsa-miR-4430
- hsa-miR-6501-5p
